# Brucellosis

Organism: Homo sapiens
Source: Harmonizome dataset DISEASES Text-mining Gene-Disease Association Evidence Scores 2025
Set type: disease
Association: gene-disease associations from automated text-mining of biomedical literature
Measurement: association by text-mining

A primary bacterial infectious disease that is caused by the bacteria of the genus Brucella, when humans come in contact with contaminated animals or animal products or ingestion of infected food products. The disease has_symptom fever, has_symptom sweat, has_symptom headache, has_symptom back pain, has_symptom physical weakness, has_symptom joint pain and has_symptom fatigue. (Human Disease Ontology, DOID_11077)

Genes (300):
MEFV, SYNJ2BP, REV1, IFNG, CRP, SLC11A1, IL1B, TNF, CD4, IL10, IL6, CD8A, CASP1, MVK, NLRP3, IL4, IL18, TLR4, PSTPIP1, HSPD1, RAB2A, TLR2, AIM2, ALB, IL1A,
MYD88, GPT, IL2, NOD2, NLRC4, LAMP1, IL17A, SAA1, YIPF5, MAN2B1, TNFRSF1A, BDKRB2, NLRP12, HTRA1, SAA2, NLRP1, PXDNL, PXDN, TLR9, CXCL8, TIRAP, LPIN2, NDNF, GSDMD, IL1R1,
IFNB1, NOD1, TLR5, PRTN3, SAA4, SAA2-SAA4, USP45, BBOX1, IFNA1, LY96, TLR1, IRF1, EEA1, CCL2, ADA2, IL1RN, HSPE1, CASP2, CD86, CSF2, ACE, PTPRT, IL5, ERVW-1, NLRP6,
ADA, TGFB1, PYCARD, IZUMO1, DSE, ERV3-1, MRRF, ERVFRD-1, ATG14, NFKB1, F2, GBP5, CD40, NAIP, ERN1, CD80, EPYC, ULK1, TLR7, IRF3, ITGAX, TLR3, RAB5A, ITGAM, PKN1,
PRF1, TLR10, TLR6, GBP7, NKIRAS2, PKN2, ACTB, F3, CCL5, IL13, SERTAD3, GAPDH, RAD51, TBL1X, CANX, CXCL14, IFNAR1, BECN1, CXCL10, CTSD, ATG16L1, CCL3, STAT1, R3HCC1L, CKB,
IL22, GMDS, TNFAIP3, ERAP1, CKM, CKMT2, MPO, CKMT1B, PRNP, SELL, ABCB6, IRAK4, HLA-B, GPT2, LTF, CSF3, CGAS, PDE6B, HP, ICAM1, PACRG, ATG5, MDH2, RIPK2, RPS12,
MAPK14, LTA, GBP3, CALR, IFI16, VDAC1, TRAF6, CR2, IFNGR2, MAN2C1, ADCY10, IL18BP, WDR1, PSMB8, FOXP3, ESPL1, FCGR3A, MMP9, CCL4, CD163, CD69, IRF8, HSPA14, FCGR3B, NLRP8,
CRIP3, IL10RA, KLRC4, NUBPL, FUT2, IFIH1, GBP1, CXCL1, B2M, TYK2, DNAJC28, NRL, IRAK1, PTPRC, ST8SIA4, IL17RA, RPL9, NEK7, IFNGR1, CD40LG, FCGR1A, PIK3C2A, IL2RA, TRAT1, IFNA2,
LYZL6, TLR8, WAS, CASP5, RAG1, GBP2, CD19, MAP1LC3B, CD209, ARF1, CD248, IL36RN, MFSD11, IL15, POMC, TNFSF11, CSF1, FN1, CIDEB, IL17F, YBEY, TXNIP, NLRP7, ATG4B, GZMB,
FCGR2A, GNLY, NLRP10, CASP3, NFKBIA, ATP5IF1, MID1, KIAA0753, IRF7, CLPB, NOS2, CLPP, IL37, HLA-DRB1, IGSF21, INS, CSN1S1, CCR7, AVP, HLA-A, WIPI1, ATF6, PTGS2, HES7, CYBB,
PPP2R3C, JUN, GLYATL1, CASP8, ATG7, MARS1, NELFCD, MIF, NCSTN, STAT3, HAMP, ACE2, CLEC7A, DNAL1, MARS2, ELANE, RILP, NBPF15, CTSB, SPI1, IFNA17, FASLG, IL18RAP, CCR5, IL36R,
IFNA10, PRDX6, IFNA13, PSMG2, BTN2A1, DUSP16, CP, CXCL9, HMGB1, IFNA16, CA5A, IFNA7, IFNA14, IFNA21, IFNA6, IFNA8, NLRP4, IFNA5, C3, MX1, CHIT1, IFNA4, RHOA, MORN2, NHLRC3
